Set: neural keel
Species: Danio rerio
Database: FishEnrichr library Anatomy GeneRIF Predicted zscore
Set type: genes predicted for the term from their co-expression with genes already linked to it

Genes (54):
- epha4a (eph receptor A4a)
- pou3f2b (POU class 3 homeobox 2b)
- ascl1b (achaete-scute family bHLH transcription factor 1b)
- col4a5 (collagen type IV alpha 5 chain)
- six3b (SIX homeobox 3b)
- hoxd4a (homeobox D4a)
- znf503 (zinc finger protein 503)
- dld (deltaD)
- tfap2a (transcription factor AP-2 alpha)
- vangl2 (VANGL planar cell polarity protein 2)
- frem1b (Fras1 related extracellular matrix 1b)
- olig4 (oligodendrocyte transcription factor 4)
- dla (deltaA)
- ascl1a (achaete-scute family bHLH transcription factor 1a)
- pcdh18b (protocadherin 18b)
- cdon (cell adhesion associated, oncogene regulated)
- dbx1b (developing brain homeobox 1b)
- cdh2 (cadherin 2, type 1, N-cadherin (neuronal))
- gbx2 (gastrulation brain homeobox 2)
- sec31a (SEC31 homolog A, COPII coat complex component)
- gli2a (GLI family zinc finger 2a)
- wls (Wnt ligand secretion mediator)
- neurog1 (neurogenin 1)
- isl2a (ISL LIM homeobox 2a)
- her8a (hairy-related 8a)
- sae1 (SUMO1 activating enzyme subunit 1)
- prdm12b (PR domain containing 12b)
- greb1 (growth regulating estrogen receptor binding 1)
- nr2f1a (nuclear receptor subfamily 2, group F, member 1a)
- col4a6 (collagen, type IV, alpha 6)
- gpc4 (glypican 4)
- sox2 (SRY-box transcription factor 2)
- mdka (midkine a)
- gli2b (GLI family zinc finger 2b)
- ptch2 (patched 2)
- gli1 (GLI family zinc finger 1)
- smarca4a (SWI/SNF related BAF chromatin remodeling complex subunit ATPase 4a)
- selenon (selenoprotein N)
- foxc1a (forkhead box C1a)
- boc (BOC cell adhesion associated, oncogene regulated)
- cemip2 (cell migration inducing hyaluronidase 2)
- wnt5b (wingless-type MMTV integration site family, member 5b)
- alcamb (activated leukocyte cell adhesion molecule b)
- crabp2a (cellular retinoic acid binding protein 2, a)
- notch3 (notch receptor 3)
- smo (smoothened, frizzled class receptor)
- fgfr2 (fibroblast growth factor receptor 2)
- nr2e1 (nuclear receptor subfamily 2, group E, member 1)
- dlx3b (distal-less homeobox 3b)
- nrarpa (NOTCH regulated ankyrin repeat protein a)
- lamb1a (laminin subunit beta 1a)
- sox11a (SRY-box transcription factor 11a)
- yap1 (Yes1 associated transcriptional regulator)
- pitx3 (paired-like homeodomain 3)
